Organism: Homo sapiens
Source: Harmonizome dataset DepMap CRISPR Gene Dependency
Set type: cell line
Association: gene-cell line associations by sensitivity of cell line to gene knockdown
Measurement: relative cell proliferation

Genes (761):
ZNF302, LGI4, DCX, NEMP1, AMOT, AMMECR1, CAPN6, CCDC13, GUCY2F, KCNE5, PRRC1, SEPTIN8, PDLIM4, ZNF138, H2BW2, RTL4, OR5D14, ZNF121, AACS, SANBR, C19orf12, PAK3, TAF15, ZNF571, SCN1B,
RCAN2, TMBIM4, R3HDM2, FITM1, ZNF396, SLC22A5, TTR, ADIRF, RAB40AL, MLF2, SYNE4, UNC13C, PPP4R4, SPRED3, SCGB2B2, MFSD6L, TMBIM6, PLPP5, IRF1, SYT14, ZFYVE26, C6orf141, SLC22A4, USP49, CKLF,
P2RY11, ZNF850, VEGFA, SPG7, PAPOLG, TMEM31, SPATA24, TEKTIP1, RAB9B, CNTF, RUFY1, MAP3K1, ZNF566, TCEAL5, TTC39C, LHFPL1, RBFOX3, IQCF1, CSGALNACT2, MS4A8, IL10, POLH, CDC42SE2, FYTTD1, EGR4,
APTX, PYGL, BEX3, GNG13, CEP89, YIF1B, LYZ, TTC23, STX19, EMID1, TBC1D30, NUDT22, SLC35D1, CYS1, C5orf22, HMX1, SIRT2, NBN, C5orf24, UBE2B, SSR4, ZNF829, DMKN, CMTM2, CCM2L,
ERLIN2, SCARB1, LSM1, SECISBP2, CIRBP, IL3, FAM187B, ATP6V1G2, FFAR1, IRF5, HINT1, MYO19, CRYZ, STAT6, KRTDAP, TAF4B, TMEM95, DGCR6L, SNCG, TGOLN2, ARMC12, ALDH7A1, TRAP1, FRS3, SLC7A8,
GMFB, FKBP2, DDI2, CFAP70, IFIT5, AFDN, SAYSD1, CARD10, RNF138, OR11H4, U2AF1L4, NCCRP1, SNX11, SGTA, MAP3K12, SLC38A9, EMC9, ASIC1, PRR29, BAG1, HEATR9, SERPINC1, CDK19, IKBKE, RAB24,
RTKN2, TXNDC2, ZNF568, MBD6, ZNF569, ZNF500, FXYD7, CHRDL1, DNAAF19, HMMR, CTTN, GNB3, TSSK6, PGC, TRIM50, DNAJC21, BTG3, LMAN2, SUB1, SIGLEC15, SMYD5, SLC8A3, CALM2, PARP16, GZMB,
RASSF7, MAGEA10, PRG3, GDE1, ZBTB47, DTWD2, ZNF70, SS18L1, LKAAEAR1, UPK1A, C5orf63, AJUBA, WDR87, PGCKA1, PLA2G3, ACSL4, CIDEA, TMC7, NIPSNAP1, C1orf50, CCER2, PNRC2, EDAR, MSH2, OR8J3,
BCL2L2, USF2, LRP3, APOLD1, LMBR1L, SFXN5, NEURL4, WIF1, RNF224, RNF41, ZNF24, SRI, PKD2L2, IMPACT, MACROD1, RRAS, GATD1, FXR1, GARRE1, SETD4, PRR30, RGL1, PPP6R2, RPS6KA4, PMEL,
CLCNKB, MPHOSPH6, SULT1A2, GSTP1, RCAN3, RBM23, DRC2, ZBTB9, ATG4A, DDIT3, IQCF5, TMEM109, FUCA1, PLP1, TIFAB, LRRC75B, CCDC121, HEATR6, RAB2B, ZFP91, OTUD4, FAM171A2, PATL1, GAPDHS, ZNF213,
TRPC5, TAF9, MYCBP, MAT1A, PRG4, ZBTB34, SLC23A3, IFNL3, NCOR1, TTC28, ENPP3, CTDSPL, MYO6, CCDC120, IL20, SLC29A4, BCAP31, SENP1, RHNO1, HHATL, ARHGAP33, STX6, TCF25, MSMP, IGFBP6,
CAPS, IGFLR1, GUCA2A, RPE65, HNRNPH2, STMP1, GUCD1, NAV2, WDR62, FAS, TMEM248, PHYHIPL, AP3M1, KIF20B, GRAMD1A, SELENOK, CCP110, ZFP30, NOTO, PGBDF, CLDN9, PCDHA4, CATSPERG, FLOT1, RAB29,
RAB22A, NEMF, SAMD8, TMEM72, MIER1, MCEE, KCTD1, CEP78, ZNF726, TMEM147, PCDHB4, DKKL1, ZNF473, ZNF703, EQTN, COL15A1, MOB1A, RILPL2, FBXL22, WDR88, USP35, GNS, YJEFN3, RHOC, OGFOD1,
AEN, UBB, C1orf105, DLL4, OSM, DNASE2, KIAA1328, CALM1, FGFR1, UBALD1, TDP1, NEK2, ELN, MTUS2, METTL2B, DPF1, XPA, FRS2, YIF1A, EMC2, RPA4, GPS2, GGN, ADRB3, LRRTM2,
ZFYVE19, VAMP5, ZNF483, BCL10, PIN1, P2RX2, TUSC2, FAM241A, PRADC1, KCTD2, GUCY2D, OR2Y1, WDR5B, SERPINE1, VMAC, ZBTB3, ARMC6, ENPP5, PRICKLE4, CDH2, MSANTD3, LITAF, RUFY2, EIF5A2, TMSB15A,
SLC23A1, MEF2A, ENPP1, FXR2, RND2, B3GLCT, FOXM1, ACTL7A, RDM1, HOXC6, PRKAG1, TSSK2, MAGEA8, LAX1, MDH1, DKK1, AGTRAP, C5orf15, ARL9, RNASE10, EEF1AKMT3, ZNF226, PPIB, MLKL, GMIP,
VAMP4, IL5, CABYR, ZNF493, DCUN1D4, PLEKHA7, RHBDL2, IGHMBP2, SLC25A52, TSPAN4, CHMP4A, VIPR1, PFKL, STAR, EBF4, RRAGD, ENTPD2, MELK, MMP28, GPX8, CSTB, SALL3, ASB16, WNT4, ZNF430,
RNF212B, NBR1, FXYD5, COL4A5, HYKK, RAPGEF6, LCE3E, CAMK1G, CATSPERH, RASSF1, NOS1AP, BTBD8, LHFPL6, CPEB1, JOSD2, PDCD6, GTPBP2, CTH, PDE1B, PCNP, SLC38A12, ZNF573, HNRNPAB, UNC119, XIRP1,
FITM2, PELI3, SWT1, MINDY2, ASIP, SYNRG, PIK3C2B, ERV3-1, TCF7, C4orf17, ARRDC4, CD63, RIDA, CLEC4M, RIPK4, ARHGAP10, ZNF165, FXYD1, CLEC18A, LBX2, HCFC1R1, MTFR2, CSPP1, PPP1R35, TPM2,
ZNF692, NMRK1, SUGP2, RPL41, MS4A15, RPS6KA5, DNPH1, INPP5K, JUN, SLC9A4, WASF1, TMEM165, CES2, CLCNKA, TK1, SMPD2, TRIM16, PLCD4, FEM1C, LURAP1, DNAJC12, FOXS1, TAX1BP3, CEP85L, YOD1,
TM9SF1, STX2, ZNF454, ABITRAM, IL2, VEGFB, TAL2, SERPINH1, LETM2, FAAP24, AIDA, LCE2D, XPNPEP1, CYB5D2, OTOP2, KCNN4, C3orf18, ZNF98, ZBED2, CCR6, HMGCS2, MT1HL1, MAGEF1, CATSPERD, APEX2,
STAC3, CBY1, MYL12A, PUS10, TRPT1, RASGRP2, MAN1B1, SLC35C1, IGFBP7, POLD4, SLC25A16, BCL2L14, LIMD2, MACROH2A1, UBE2V2, TTC5, PCYT1B, ILRUN, PRPF40B, EMC6, TM6SF1, ANKRA2, STRA8, TSPAN31, TBC1D9,
ANP32B, EPS15L1, SLC35B2, CNOT12, IFNGR2, RABGAP1L, TMED1, PCBP3, TMPRSS7, SELENOV, ABCD1, PTPN20, DNAH9, SAP25, PSMB10, RAB33B, CDC42EP2, PTGES3, FAM209A, NFASC, HRH4, AGMAT, CLPTM1, HSD11B1L, GP1BB,
TMEM220, PTRH2, SPATA18, MGAT4B, TROAP, DEFB119, MICAL1, XRRA1, LRRC59, TMEM64, ZNF287, CFAP36, SFTPD, DDX19A, PHF1, RSPH9, TBC1D19, PLEKHM1, C19orf44, ATG16L2, NR1D2, PDK1, RHBDD3, DDN, NKX2-5,
MLN, CCL19, TMEM151B, NFX1, GDF9, RMC1, DHRS1, ZUP1, LIMK2, TRMT44, ASAH2, NUCKS1, GMFG, SRRM2, GCHFR, SDR42E1, RPRML, ZC3H3, NOMO1, CST6, BICDL2, OR52M1, EFHD1, PBLD, ANKRD6,
ZNF397, SHF, DLK2, DNAJB12, UBE2D2, ITGA6, LMNB1, TBC1D10C, PUS3, EVA1A, POC1A, KDM6B, RTL9, ZNF37A, ASGR1, TAC3, ARID3C, PPT1, C2CD2, MYOZ2, SNX14, IFIT1, SRGN, AADAC, CIBAR1,
GLUL, GOT1L1, DHH, CHMP1A, ELAVL1, RAB5IF, ZNF202, GLCE, UBE2R2, ZNF664, LSM14A, WRAP53, NFKBIE, BRK1, LRRC46, MTERF1, ANKRD26, ZNF33B, KCTD11, STIP1, TMEM259, BBS1, ARHGAP23, TTC31, TRIM61,
KRABD5, TTBK1, NEK4, ATF3, TSLIG3C, GAS2L2, MXD3, MNMIP1, UCK1, ZNF585B, SH3BGR, ZCCHC10, H2BC18, CTRC, CTRL, PSAP, ITIH4, TIGD3, ISOC1, MFSD11, LIX1L, NAT9, DND1, CCDC15, MEMO1,
RNASE7, CMTM4, FAM53C, RECK, SPECC1L, MAPK8, KLF17, PNPLA2, PRSS1, SPMIP8, RIGI, PPP2R5C, RFPL3, DCDC2B, OR4F15, CFAP119, LYRM7, NIF3L1, TYW5, SYCE2, TMSB10, ZCCHC2, ADORA1, M6PR, YIPF2,
TARBP2, DCAKD, FAM120C, ERCC1, PIANP, SLC29A1, CLHC1, MCPH1, BAHD1, LPCAT4, PTP4A2, HILPDA, TRIP6, POFUT3, DGCR6, DGKI, FBLIM1, DUS2, BRAP, PCDHA8, C1QTNF3, NEK10, SNX7, TEX55, SELP,
ARHGAP31, LDB3, RAB15, TMEM41A, AMDHD1, LENG1, ZNF565, ARHGDIA, CYP3A4, AHNAK, ANKRD13C

Set: UMUC11
Bladder Urothelial Carcinoma cell line (Cancer Dependency Map)
Link: https://depmap.org/portal/cell_line/ACH-001413
